Syt5
Mus musculus, miEAA, miRTarBase mature

microRNAs (2):
mmu-miR-7b-5p, mmu-let-7b-5p
